Organism: Homo sapiens
Source: MSigDB 2026.2.Hs, GO biological process

Members (10):
- EPB41 (erythrocyte membrane protein band 4.1)
- EPB41L2 (erythrocyte membrane protein band 4.1 like 2)
- EZR (ezrin)
- GNAI1 (G protein subunit alpha i1)
- GPSM2 (G protein signaling modulator 2)
- ILK (integrin linked kinase)
- NUMA1 (nuclear mitotic apparatus protein 1)
- PLK1 (polo like kinase 1)
- PPP1R9B (protein phosphatase 1 regulatory subunit 9B)
- SAPCD2 (suppressor APC domain containing 2)

Gene list: GOBP_PROTEIN_LOCALIZATION_TO_CELL_CORTEX
protein localization to cell cortex
Exact source: GO:0072697
